Organism: Bos taurus
Source: Gene Ontology annotations
Aspect: molecular function
Evidence codes: IEA electronic annotation

Genes annotated directly (1):
- SIRT2 (sirtuin 2): enables, IEA

GO term: histone methacryllysine demethacrylase activity
Catalysis of the reaction: N6-methacrylyl-L-lysyl-[histone] + H2O = 2-methylprop-2-enoate + L-lysyl-[histone].
Identifier: GO:0140219
Parent terms: is a histone modifying activity
